actin cytoskeleton
Macaca mulatta, Gene Ontology annotations

The part of the cytoskeleton (the internal framework of a cell) composed of actin and associated proteins. Includes actin cytoskeleton-associated complexes.

Identifier: GO:0015629
Parent terms: is a cytoskeleton
Child terms with annotated genes: striated muscle thin filament (23); dynactin complex (8); actin filament (108); Arp2/3 protein complex (12); F-actin capping protein complex (6); myosin complex (57); cortical actin cytoskeleton (68); actin filament bundle (70); actomyosin (69); actin-based cell projection (201); postsynaptic actin cytoskeleton (6)
Aspect: cellular component
Further genes annotated only to more specific terms: 347
Evidence codes: IBA biological aspect of ancestor; IEA electronic annotation; ISS sequence or structural similarity

Genes annotated directly (5):
- ACTN4 (actinin alpha 4): colocalizes with, IEA | located in, IEA
- AKAP13 (A-kinase anchoring protein 13): colocalizes with, IBA
- FMN2 (formin 2): colocalizes with, IEA | located in, IEA
- IQGAP1 (IQ motif containing GTPase activating protein 1): located in, IEA | colocalizes with, ISS (part of neuron)
- NOSIP (nitric oxide synthase interacting protein): is active in, IEA

Genes annotated directly: is active in, IBA (50):
- ABLIM3 (actin binding LIM protein family member 3)
- ACTBL2 (actin beta like 2)
- ACTC1 (actin alpha cardiac muscle 1)
- ACTE1 (actin epsilon 1)
- ACTG2 (actin gamma 2, smooth muscle)
- ACTL11 (actin like 11)
- ACTL8 (actin like 8)
- ACTL9 (actin like 9)
- ACTRT1 (actin related protein T1)
- ACTRT2 (actin related protein T2)
- ACTRT3 (actin related protein T3)
- ARHGAP36 (Rho GTPase activating protein 36)
- AVIL (advillin)
- CAPG (capping actin protein, gelsolin like)
- CNN1 (calponin 1)
- CNN2 (calponin 2)
- DEF6 (DEF6 guanine nucleotide exchange factor)
- DMTN (dematin actin binding protein)
- ESPN (espin)
- ESPNL (espin like)
- FILIP1L (filamin A interacting protein 1 like)
- FLII (FLII actin remodeling protein)
- FSCN3 (fascin actin-bundling protein 3)
- LIMD2 (LIM domain containing 2)
- LOC700393 (POTE ankyrin domain family member G)
- LOC705671 (actin, cytoplasmic 1)
- MICAL1 (microtubule associated monooxygenase, calponin and LIM domain containing 1)
- MTSS2 (MTSS I-BAR domain containing 2)
- MYO15A (myosin XVA)
- MYO19 (myosin XIX)
- MYO1A (myosin IA)
- MYO1C (myosin IC)
- MYO1D (myosin ID)
- MYO1E (myosin IE)
- MYO1F (myosin IF)
- MYO1G (myosin IG)
- MYO1H (myosin IH)
- MYO5B (myosin VB)
- MYO5C (myosin VC)
- MYO7A (myosin VIIA)
- MYO7B (myosin VIIB)
- MYOZ3 (myozenin 3)
- PARVG (parvin gamma)
- PEAK3 (PEAK family member 3)
- SCIN (scinderin)
- SYNPO2L (synaptopodin 2 like)
- TAGLN2 (transgelin 2)
- TAGLN3 (transgelin 3)
- VIL1 (villin 1)
- VILL (villin like)

Genes annotated directly: is active in, IBA | located in, IEA (26):
- NDST1 (N-deacetylase and N-sulfotransferase 1)
- ABLIM2 (actin binding LIM protein family member 2)
- CALD1 (caldesmon 1)
- SRCIN1 (SRC kinase signaling inhibitor 1)
- ACTA1 (actin alpha 1, skeletal muscle)
- FILIP1 (filamin A interacting protein 1)
- MYO5A (myosin VA)
- TTC17 (tetratricopeptide repeat domain 17)
- LOC695267 (supervillin)
- BIN3 (bridging integrator 3)
- MYO1B (myosin IB)
- SWAP70 (switching B cell complex subunit SWAP70)
- CFL2 (cofilin 2)
- MYOZ1 (myozenin 1)
- LUZP1 (leucine zipper protein 1)
- DENND2A (DENN domain containing 2A)
- ARHGAP6 (Rho GTPase activating protein 6)
- PARVA (parvin alpha)
- SYNPO2 (synaptopodin 2)
- FSCN2 (fascin actin-bundling protein 2, retinal)
- ACTG1 (actin gamma 1)
- HAX1 (HCLS1 associated protein X-1)
- FSCN1 (fascin actin-bundling protein 1)
- TRIOBP (TRIO and F-actin binding protein)
- MTSS1 (MTSS I-BAR domain containing 1)
- OPHN1 (oligophrenin 1)

Genes annotated directly: located in, IEA (99):
- ABL1 (ABL proto-oncogene 1, non-receptor tyrosine kinase)
- ABL2 (ABL proto-oncogene 2, non-receptor tyrosine kinase)
- ABRA (actin binding Rho activating protein)
- ACTA2 (actin alpha 2, smooth muscle)
- ACTN1 (actinin alpha 1)
- ACTN2 (actinin alpha 2)
- ACTN3 (actinin alpha 3)
- ADAM17 (ADAM metallopeptidase domain 17)
- AFAP1 (actin filament associated protein 1)
- AHNAK (AHNAK nucleoprotein)
- ALDOA (aldolase, fructose-bisphosphate A)
- ANLN (anillin, actin binding protein)
- ARHGAP35 (Rho GTPase activating protein 35)
- ARPC1A (actin related protein 2/3 complex subunit 1A)
- ARPC1B (actin related protein 2/3 complex subunit 1B)
- ARPC2 (actin related protein 2/3 complex subunit 2)
- ARPC4 (actin related protein 2/3 complex subunit 4)
- ARPC5 (actin related protein 2/3 complex subunit 5)
- ARPC5L (actin related protein 2/3 complex subunit 5 like)
- ARSJ (arylsulfatase family member J)
- CARMIL2 (capping protein regulator and myosin 1 linker 2)
- CATIP (ciliogenesis associated TTC17 interacting protein)
- CDC42EP1 (CDC42 effector protein 1)
- CDC42EP3 (CDC42 effector protein 3)
- CDC42EP4 (CDC42 effector protein 4)
- CDH1 (cadherin 1)
- CERS5 (ceramide synthase 5)
- CFL1 (cofilin 1)
- CGNL1 (cingulin like 1)
- CORO1A (coronin 1A)
- CORO1C (coronin 1C)
- CRK (CRK proto-oncogene, adaptor protein)
- CRMP1 (collapsin response mediator protein 1)
- CTNNA1 (catenin alpha 1)
- CTNNA2 (catenin alpha 2)
- DAPK1 (death associated protein kinase 1)
- DBN1 (drebrin 1)
- DHX9 (DExH-box helicase 9)
- DST (dystonin)
- EZR (ezrin)
- FKBP15 (FKBP prolyl isomerase family member 15)
- FLNA (filamin A)
- GABARAP (GABA type A receptor-associated protein)
- GAS2L3 (growth arrest specific 2 like 3)
- HSPB7 (heat shock protein family B (small) member 7)
- IFIT5 (interferon induced protein with tetratricopeptide repeats 5)
- IQGAP2 (IQ motif containing GTPase activating protein 2)
- KLHL2 (kelch like family member 2)
- KPTN (kaptin, actin binding protein)
- LAD1 (ladinin 1)
- LCP1 (lymphocyte cytosolic protein 1)
- LIMCH1 (LIM and calponin homology domains 1)
- LMO7 (LIM domain 7)
- MAEA (macrophage erythroblast attacher, E3 ubiquitin ligase)
- MYH9 (myosin heavy chain 9)
- MYLK (myosin light chain kinase)
- MYO18A (myosin XVIIIA)
- MYO3A (myosin IIIA)
- MYRIP (myosin VIIA and Rab interacting protein)
- NCOA5 (nuclear receptor coactivator 5)
- NEXN (nexilin F-actin binding protein)
- PALLD (palladin, cytoskeletal associated protein)
- PALMD (palmdelphin)
- PDLIM1 (PDZ and LIM domain 1)
- PDLIM3 (PDZ and LIM domain 3)
- PDLIM4 (PDZ and LIM domain 4)
- PDLIM5 (PDZ and LIM domain 5)
- PDLIM7 (PDZ and LIM domain 7)
- PKNOX2 (PBX/knotted 1 homeobox 2)
- PPP1R12A (protein phosphatase 1 regulatory subunit 12A)
- PPP1R9A (protein phosphatase 1 regulatory subunit 9A)
- PPP1R9B (protein phosphatase 1 regulatory subunit 9B)
- RFLNB (refilin B)
- RIGI (RNA sensor RIG-I)
- RINL (Ras and Rab interactor like)
- RND1 (Rho family GTPase 1)
- SCNN1D (sodium channel epithelial 1 subunit delta)
- SEPTIN2 (septin 2)
- SEPTIN7 (septin 7)
- SEPTIN9 (septin 9)
- SHROOM4 (shroom family member 4)
- SIPA1L1 (signal induced proliferation associated 1 like 1)
- SMTN (smoothelin)
- SNCA (synuclein alpha)
- SPECC1L (sperm antigen with calponin homology and coiled-coil domains 1 like)
- SPRY2 (sprouty RTK signaling antagonist 2)
- SPTB (spectrin beta, erythrocytic)
- STK38L (serine/threonine kinase 38 like)
- STOML2 (stomatin like 2)
- TM4SF19 (transmembrane 4 L six family member 19)
- TMEM63B (transmembrane protein 63B)
- TTLL3 (tubulin tyrosine ligase like 3)
- TTN (titin)
- TWF1 (twinfilin actin binding protein 1)
- USH1G (USH1 protein network component sans)
- VASP (vasodilator stimulated phosphoprotein)
- VCL (vinculin)
- WIPF1 (WAS/WASL interacting protein family member 1)
- ZYX (zyxin)

Genes annotated directly: located in, IEA | is active in, IBA (13):
- ARHGAP21 (Rho GTPase activating protein 21)
- MYO6 (myosin VI)
- PARVB (parvin beta)
- ABLIM1 (actin binding LIM protein 1)
- MACF1 (microtubule actin crosslinking factor 1)
- GSN (gelsolin)
- PEAK1 (pseudopodium enriched atypical kinase 1)
- DSTN (destrin, actin depolymerizing factor)
- MYOZ2 (myozenin 2)
- CNN3 (calponin 3)
- CTTNBP2NL (CTTNBP2 N-terminal like)
- ACTB (actin beta)
- MPRIP (myosin phosphatase Rho interacting protein)

Genes annotated directly: colocalizes with, IEA (6):
- BAIAP2 (BAR/IMD domain containing adaptor protein 2)
- BAIAP2L1 (BAR/IMD domain containing adaptor protein 2 like 1)
- FER (FER tyrosine kinase)
- FGR (FGR proto-oncogene, Src family tyrosine kinase)
- MYL2 (myosin light chain 2)
- TAOK2 (TAO kinase 2)
